Organism: Homo sapiens
Source: miEAA, NPInter mature

microRNAs (3):
hsa-miR-329-3p hsa-miR-362-3p hsa-miR-767-3p

microRNA set: PRPF18
